Organism: Homo sapiens
Source: Harmonizome dataset ENCODE Transcription Factor Targets (part 1 of 4)
Set type: transcription factor
Association: target gene-transcription factor associations by binding of transcription factor near transcription start site of gene
Measurement: transcription factor DNA-binding by ChIP-seq

Genes (10893):
A2ML1, AAAS, AACS, AADACL2, AAGAB, AAK1, AAMDC, AAMP, AANAT, AAR2, AARS1, AARS2, AARSD1, AASDH, AASDHPPT, AATF, ABAT, ABCA1, ABCA10, ABCA11P, ABCA15P, ABCA17P, ABCA3, ABCA6, ABCA7,
ABCA8, ABCB10, ABCB6, ABCB7, ABCB8, ABCB9, ABCC1, ABCC10, ABCC4, ABCC5, ABCD1, ABCD3, ABCD4, ABCE1, ABCF2, ABCF3, ABHD10, ABHD11, ABHD12, ABHD13, ABHD14A, ABHD14A-ACY1, ABHD14B, ABHD15, ABHD17A,
ABHD17B, ABHD18, ABHD2, ABHD3, ABHD4, ABHD5, ABHD6, ABHD8, ABI1, ABITRAM, ABL1, ABL2, ABLIM2, ABLIM3, ABO, ABRAXAS1, ABRAXAS2, ABT1, ABTB1, ABTB2, ABTB3, ACAA1, ACAA2, ACACA, ACAD10,
ACAD11, ACAD8, ACAD9, ACADM, ACADS, ACADSB, ACADVL, ACAP2, ACAP3, ACAT1, ACAT2, ACBD3, ACBD4, ACBD5, ACBD6, ACBD7, ACCS, ACD, ACER2, ACER3, ACIN1, ACLY, ACO1, ACO2, ACOT13,
ACOT7, ACOT8, ACOT9, ACOX1, ACOX3, ACP1, ACP2, ACP5, ACP6, ACSF2, ACSF3, ACSL1, ACSL3, ACSL4, ACSL5, ACSM1, ACSM3, ACSS2, ACTA2, ACTB, ACTG1, ACTL10, ACTL6A, ACTL6B, ACTMAP,
ACTN1, ACTN2, ACTN3, ACTN4, ACTR10, ACTR1A, ACTR1B, ACTR2, ACTR3, ACTR3B, ACTR3C, ACTR5, ACTR6, ACTR8, ACVR1, ACVR2B, ACY1, ACY3, ACYP1, ACYP2, ADA, ADAM10, ADAM15, ADAM17, ADAM22,
ADAM3A, ADAM9, ADAMTS14, ADAMTS3, ADAMTS4, ADAMTS6, ADAMTS7, ADAMTS9, ADAMTS9-AS2, ADAMTSL2, ADAMTSL4, ADAMTSL5, ADAR, ADARB1, ADAT1, ADAT2, ADAT3, ADCK1, ADCK2, ADCK5, ADCY3, ADD1, ADD3, ADGB, ADGRB3,
ADGRD1, ADGRD2, ADGRE2, ADGRE5, ADGRF3, ADGRG7, ADGRL1, ADGRV1, ADH5, ADHFE1, ADI1, ADIPOR1, ADIPOR2, ADISSP, ADK, ADNP, ADNP2, ADO, ADPGK, ADPRM, ADPRS, ADRA1A, ADRA2B, ADRB2, ADRM1,
ADSL, ADSS1, ADSS2, ADTRP, AEBP2, AEN, AFAP1, AFDN, AFDN-DT, AFF1, AFF4, AFG1L, AFG2A, AFG2B, AFG3L2, AFMID, AFTPH, AGA, AGAP1, AGAP3, AGBL2, AGBL3, AGBL5, AGER, AGFG1,
AGFG2, AGGF1, AGK, AGL, AGO1, AGO2, AGO3, AGPAT1, AGPAT2, AGPAT3, AGPAT4, AGPAT5, AGPS, AGRN, AGTPBP1, AGTRAP, AHCTF1, AHCYL1, AHCYL2, AHDC1, AHI1, AHI1-DT, AHNAK, AHNAK2, AHSA1,
AHSA2P, AHSP, AICDA, AIDA, AIF1L, AIFM1, AIFM2, AIG1, AIM2, AIMP1, AIMP2, AIP, AIRIM, AJUBA, AK1, AK2, AK3, AK7, AK8, AK9, AKAP1, AKAP10, AKAP11, AKAP17A, AKAP4,
AKAP7, AKAP8, AKAP8L, AKAP9, AKIP1, AKIRIN1, AKIRIN2, AKR1A1, AKR1B10, AKR1C1, AKR1E2, AKR7A2, AKT1S1, AKT2, AKTIP, ALAD, ALAS1, ALAS2, ALDH16A1, ALDH18A1, ALDH1A2, ALDH1B1, ALDH1L2, ALDH2, ALDH3B1,
ALDH4A1, ALDH5A1, ALDH6A1, ALDH9A1, ALDOA, ALDOC, ALG1, ALG10, ALG10B, ALG11, ALG12, ALG13, ALG14, ALG1L1P, ALG2, ALG3, ALG5, ALG6, ALG8, ALG9, ALK, ALKBH1, ALKBH2, ALKBH3, ALKBH4,
ALKBH5, ALKBH6, ALKBH7, ALKBH8, ALMS1, ALOX12, ALOX5, ALOXE3, ALPK1, ALS2, ALS2CL, ALYREF, AMACR, AMD1, AMDHD2, AMER1, AMFR, AMIGO2, AMIGO3, AMN1, AMOT, AMOTL1, AMPD2, AMZ2, AMZ2P1,
ANAPC1, ANAPC10, ANAPC11, ANAPC13, ANAPC15, ANAPC16, ANAPC2, ANAPC4, ANAPC5, ANAPC7, ANG, ANGEL1, ANGEL2, ANGPT1, ANGPTL5, ANKEF1, ANKFY1, ANKHD1, ANKHD1-EIF4EBP3, ANKIB1, ANKLE1, ANKMY1, ANKMY2, ANKRA2, ANKRD10,
ANKRD11, ANKRD12, ANKRD13A, ANKRD13C, ANKRD13C-DT, ANKRD13D, ANKRD16, ANKRD17, ANKRD18DP, ANKRD24, ANKRD26, ANKRD27, ANKRD28, ANKRD29, ANKRD30BL, ANKRD31, ANKRD33B, ANKRD34A, ANKRD35, ANKRD36, ANKRD36B, ANKRD37, ANKRD39, ANKRD40, ANKRD42,
ANKRD45, ANKRD46, ANKRD49, ANKRD50, ANKRD52, ANKRD53, ANKRD54, ANKRD62P1-PARP4P3, ANKRD9, ANKS1A, ANKS3, ANKS6, ANKZF1, ANLN, ANO10, ANO6, ANO8, ANP32A, ANP32B, ANP32E, ANPEP, ANTKMT, ANTXR1, ANTXR2, ANXA1,
ANXA11, ANXA2, ANXA2P2, ANXA2R, ANXA4, ANXA5, ANXA7, AOPEP, AP1AR, AP1B1, AP1G1, AP1G2, AP1M1, AP1S1, AP1S2, AP2A1, AP2A2, AP2B1, AP2M1, AP2S1, AP3B1, AP3D1, AP3M1, AP3M2, AP3S1,
AP3S2, AP4B1, AP4E1, AP4M1, AP4S1, AP5M1, AP5S1, AP5Z1, APAF1, APBA3, APBB3, APC2, APEH, APEX1, APEX2, APH1A, APH1B, API5, APIP, APLF, APLN, APLNR, APLP1, APLP2, APMAP,
APOBEC3B, APOBEC3C, APOBEC3D, APOBEC3F, APOBEC3G, APOBEC3H, APOBR, APOC1, APOC1P1, APOD, APOE, APOL1, APOL2, APOL4, APOL6, APOLD1, APOM, APOO, APOOL, APPBP2, APPL1, APPL2, APRT, APTX, AQP1,
AQP10, AQP11, AQP3, AQP4, AQP4-AS1, AQR, ARAF, ARAP1, ARAP3, ARB2A, ARB2BP, ARC, ARCN1, AREL1, ARF1, ARF3, ARF4, ARF5, ARF6, ARFGAP1, ARFGAP2, ARFGAP3, ARFGEF1, ARFGEF2, ARFIP1,
ARFIP2, ARFRP1, ARG2, ARGFXP2, ARGLU1, ARHGAP1, ARHGAP11A, ARHGAP11B, ARHGAP12, ARHGAP18, ARHGAP19, ARHGAP19-SLIT1, ARHGAP21, ARHGAP22, ARHGAP23, ARHGAP25, ARHGAP26, ARHGAP29, ARHGAP33, ARHGAP4, ARHGAP42, ARHGAP5, ARHGAP5-AS1, ARHGDIA, ARHGEF1,
ARHGEF10, ARHGEF11, ARHGEF12, ARHGEF17, ARHGEF18, ARHGEF2, ARHGEF25, ARHGEF26, ARHGEF26-AS1, ARHGEF39, ARHGEF6, ARID1A, ARID1B, ARID2, ARID3A, ARID3B, ARID4A, ARID4B, ARID5A, ARID5B, ARIH1, ARIH2, ARIH2OS, ARK2N, ARL1,
ARL13B, ARL14EP, ARL15, ARL16, ARL2, ARL2-SNX15, ARL2BP, ARL3, ARL4A, ARL4C, ARL5A, ARL5B, ARL6, ARL6IP1, ARL6IP4, ARL6IP6, ARL8B, ARMC1, ARMC10, ARMC5, ARMC6, ARMC7, ARMC8, ARMCX5, ARMCX5-GPRASP2,
ARMCX6, ARMH1, ARMH3, ARMH4, ARNT, ARPC1A, ARPC1B, ARPC2, ARPC3, ARPC4, ARPC4-TTLL3, ARPC5, ARPC5L, ARPP19, ARRB1, ARRB2, ARRDC1, ARRDC1-AS1, ARRDC2, ARRDC3, ARRDC4, ARSB, ARSK, ART5, ARV1,
ARVCF, ARX, ASAH1, ASAH2, ASAH2B, ASAP2, ASAP3, ASB1, ASB13, ASB16-AS1, ASB3, ASB6, ASB7, ASCC1, ASCC2, ASCC3, ASCL3, ASF1A, ASF1B, ASH1L, ASH2L, ASL, ASNS, ASNSD1, ASPH,
ASPHD1, ASPHD2, ASPM, ASPSCR1, ASRGL1, ASTE1, ASXL1, ASXL2, ATAD1, ATAD2, ATAD2B, ATAD3A, ATAD3B, ATAD5, ATE1, ATF1, ATF2, ATF4, ATF5, ATF6, ATF6B, ATF7, ATF7IP, ATF7IP2, ATG10,
ATG101, ATG12, ATG13, ATG14, ATG16L1, ATG16L2, ATG2A, ATG2B, ATG3, ATG4A, ATG4B, ATG4C, ATG4D, ATG5, ATG7, ATG9A, ATG9B, ATIC, ATL1, ATL2, ATL3, ATM, ATMIN, ATOH7, ATOSA,
ATOSB, ATOX1, ATP10D, ATP11A, ATP11B, ATP13A1, ATP13A2, ATP13A3, ATP1A1, ATP1A1-AS1, ATP1A3, ATP1B1, ATP1B2, ATP1B3, ATP2A1, ATP2A2, ATP2A3, ATP2B1, ATP2B4, ATP2C1, ATP5F1A, ATP5F1B, ATP5F1C, ATP5F1D, ATP5F1E,
ATP5IF1, ATP5MC1, ATP5MC2, ATP5MC3, ATP5ME, ATP5MF, ATP5MF-PTCD1, ATP5MG, ATP5MJ, ATP5MK, ATP5PB, ATP5PD, ATP5PF, ATP5PO, ATP6AP1, ATP6AP2, ATP6V0A1, ATP6V0A2, ATP6V0B, ATP6V0C, ATP6V0D1, ATP6V0E1, ATP6V0E2, ATP6V1A, ATP6V1B2,
ATP6V1C1, ATP6V1D, ATP6V1E1, ATP6V1G1, ATP6V1G2, ATP6V1H, ATP7A, ATP7B, ATP8A1, ATP8A2, ATP8B3, ATP9B, ATPAF1, ATPAF2, ATPSCKMT, ATR, ATRAID, ATRIP, ATRN, ATRX, ATXN10, ATXN1L, ATXN2, ATXN2L, ATXN3,
ATXN7, ATXN7L1, ATXN7L2, ATXN7L3, ATXN7L3B, AUH, AUNIP, AUP1, AURKA, AURKAIP1, AURKB, AVL9, AVPI1, AVPR2, AXDND1, AXIN1, AXIN2, AXL, AZGP1P1, AZI2, AZIN1, AZIN2, B2M, B3GALNT2, B3GALT4,
B3GALT6, B3GAT3, B3GLCT, B3GNT1, B3GNT2, B3GNT5, B3GNT8, B4GALT1, B4GALT3, B4GALT4, B4GALT5, B4GALT7, B9D1, B9D2, BAAT, BABAM1, BABAM2, BACC1, BACH1, BACH2, BAD, BAG1, BAG2, BAG3, BAG4,
BAG5, BAGE, BAGE2, BAGE3, BAGE4, BAGE5, BAHCC1, BAHD1, BAIAP2, BAIAP2L1, BAIAP3, BAK1, BAMBI, BANF1, BANP, BAP1, BARD1, BATF2, BATF3, BAX, BAZ1A, BAZ1B, BAZ2A, BAZ2B, BBC3,
BBIP1, BBLN, BBOF1, BBS1, BBS10, BBS12, BBS2, BBS4, BBS7, BBS9, BBX, BCAP29, BCAP31, BCAR1, BCAS2, BCAS3, BCAS4, BCAT1, BCAT2, BCCIP, BCDIN3D, BCHE, BCKDHA, BCKDHB, BCKDK,
BCL10, BCL11A, BCL2A1, BCL2L1, BCL2L11, BCL2L12, BCL2L13, BCL2L14, BCL2L2, BCL2L2-PABPN1, BCL3, BCL6, BCL6B, BCL7A, BCL7B, BCL7C, BCL9, BCL9L, BCLAF1, BCO1, BCOR, BCR, BCRP2, BCS1L, BDH2,
BDNF-AS, BDP1, BECN1, BEND3, BEND7, BEST1, BET1, BET1L, BEX2, BEX4, BFAR, BFSP1, BHLHE40, BICD1, BICD2, BICDL1, BICDL3P, BICRA, BID, BIN1, BIN3, BIRC2, BIRC3, BIRC5, BIRC6,
BIVM, BKGD, BLCAP, BLM, BLMH, BLOC1S1, BLOC1S1-RDH5, BLOC1S2, BLOC1S3, BLOC1S4, BLOC1S5, BLOC1S5-TXNDC5, BLOC1S6, BLTP1, BLTP2, BLTP3A, BLTP3B, BLVRA, BLVRB, BLZF1, BMAL1, BMF, BMI1, BMP1, BMP2K,
BMP6, BMP8A, BMP8B, BMPR1A, BMPR2, BMS1, BMS1P4, BNIP1, BNIP2, BNIP3, BNIP3L, BOD1, BOD1L1, BOLA3, BOLA3-DT, BOP1, BORA, BORCS5, BORCS6, BORCS7, BORCS7-ASMT, BORCS8, BORCS8-MEF2B, BPGM, BPHL,
BPNT1, BPNT2, BPTF, BRAF, BRAP, BRAT1, BRCA1, BRCA2, BRCC3, BRD10, BRD3, BRD3OS, BRD7, BRD7P3, BRD8, BRD9, BRF2, BRI3, BRI3BP, BRICD5, BRIP1, BRIX1, BRK1, BRME1, BRMS1,
BRMS1L, BROX, BRPF1, BRPF3, BRWD1, BRWD1-AS1, BRWD3, BSCL2, BSDC1, BSG, BST2, BTAF1, BTBD1, BTBD10, BTBD19, BTBD7, BTBD8, BTD, BTF3, BTF3L4, BTG1, BTG2, BTG3, BTK, BTN1A1,
BTN3A1, BTN3A2, BTN3A3, BTRC, BUB1, BUB1B, BUB3, BUD13, BUD23, BUD31, BYSL, BZW1, BZW2, C10orf53, C10orf71, C10orf88, C10orf95, C11orf21, C11orf24, C11orf40, C11ORF48, C11orf52, C11orf58, C11orf65, C11orf68,
C11orf71, C11orf91, C11orf96, C12orf43, C12orf57, C12orf60, C12orf76, C14orf119, C14orf39, C14orf93, C15orf40, C15orf61, C16orf46, C16orf95, C17orf100, C17orf58, C17orf75, C18ORF21, C18orf32, C18orf54, C19orf12, C19orf25, C19orf33, C19orf44, C19orf47,
C19orf48P, C19orf53, C19orf73, C19orf81, C1D, C1GALT1, C1GALT1C1, C1orf105, C1orf116, C1orf122, C1orf159, C1orf174, C1orf198, C1orf216, C1orf226, C1orf35, C1orf50, C1orf52, C1orf53, C1orf74, C1QBP, C1QC, C1QL1, C1QL4, C1QTNF6,
C1R, C1RL, C1RL-AS1, C20orf144, C20orf202, C21orf58, C21orf91, C21orf91-OT1, C22orf23, C22orf39, C22orf46P, C2CD2, C2CD2L, C2CD3, C2CD4C, C2CD5, C2orf15, C2orf42, C2orf66, C2orf68, C2orf69, C2orf76, C3, C3AR1, C3orf18,
C3orf38, C3orf52, C3orf70, C4BPB, C4orf33, C4orf46, C5AR2, C5orf15, C5orf22, C5orf24, C5orf34, C5orf63, C6orf120, C6orf52, C6orf62, C6orf89, C7orf25, C8G, C8orf44, C8orf44-SGK3, C8orf58, C8orf76, C8orf82, C9orf163, C9orf40,
C9orf43, C9orf72, C9orf78, C9orf85, CA1, CA11, CA13, CA14, CA5B, CA5BP1, CA8, CAAP1, CAB39, CAB39L, CABIN1, CABLES2, CACFD1, CACNA1G, CACNA1H, CACNB1, CACNB3, CACNG3, CACTIN, CACTIN-AS1, CACUL1,
CACYBP, CAD, CADM1, CADM2, CADM4, CAGE1, CAHM, CALCOCO1, CALCOCO2, CALHM4, CALHM6, CALM1, CALM2, CALM3, CALN1, CALR, CALR3, CALU, CAMK2D, CAMK2G, CAMK2N2, CAMKK1, CAMKK2, CAMKMT, CAMLG,
CAMSAP1, CAMSAP2, CAMTA1, CAMTA2, CAND1, CANT1, CANX, CAP1, CAPG, CAPN1, CAPN10, CAPN15, CAPN5, CAPN6, CAPN7, CAPNS1, CAPNS2, CAPRIN1, CAPRIN2, CAPZA1, CAPZA2, CAPZB, CARD11, CARD19, CARD6,
CARD8, CARD8-AS1, CARD9, CARF, CARHSP1, CARINH, CARM1, CARMIL1, CARMIL3, CARNMT1, CARS1, CARS2, CASC2, CASC3, CASD1, CASK, CASKIN1, CASKIN2, CASP10, CASP2, CASP3, CASP6, CASP7, CASP8, CASP8AP2,
CASP9, CASS4, CAST, CASTOR1, CASTOR2, CASTOR3P, CAT, CATSPER2P1, CATSPER4, CATSPERD, CATSPERG, CATSPERQ, CATSPERZ, CAV2, CAVIN1, CAVIN2, CBFA2T2, CBFA2T3, CBFB, CBL, CBLB, CBLL1, CBLN1, CBLN3, CBR1,
CBR4, CBS, CBX1, CBX2, CBX3, CBX3P2, CBX4, CBX5, CBX6, CBX7, CBX8, CBY1, CC2D1A, CC2D1B, CC2D2B, CCAR1, CCAR2, CCDC102A, CCDC102B, CCDC106, CCDC107, CCDC110, CCDC112, CCDC116, CCDC117,
CCDC12, CCDC121, CCDC124, CCDC126, CCDC127, CCDC134, CCDC136, CCDC137, CCDC138, CCDC14, CCDC142, CCDC144BP, CCDC144CP, CCDC146, CCDC148, CCDC149, CCDC15, CCDC150, CCDC152, CCDC157, CCDC159, CCDC162P, CCDC163, CCDC167, CCDC169,
CCDC169-SOHLH2, CCDC171, CCDC174, CCDC175, CCDC18, CCDC180, CCDC184, CCDC186, CCDC191, CCDC22, CCDC24, CCDC25, CCDC28A, CCDC28B, CCDC30, CCDC32, CCDC34, CCDC40, CCDC43, CCDC47, CCDC50, CCDC51, CCDC57, CCDC59, CCDC6,
CCDC60, CCDC61, CCDC66, CCDC69, CCDC7, CCDC71, CCDC71L, CCDC77, CCDC78, CCDC8, CCDC80, CCDC82, CCDC85B, CCDC85C, CCDC86, CCDC88A, CCDC88B, CCDC9, CCDC90B, CCDC91, CCDC92, CCDC93, CCDC97, CCL19, CCL24,
CCL25, CCL8, CCM2, CCN1, CCNA2, CCNB1, CCNB1IP1, CCNB2, CCNC, CCND1, CCND2, CCND3, CCNDBP1, CCNE1, CCNE2, CCNF, CCNG1, CCNG2, CCNH, CCNI, CCNJ, CCNK, CCNL1, CCNL2, CCNP,
CCNQ, CCNQP1, CCNT1, CCNT2, CCNYL1, CCP110, CCPG1, CCR4, CCR7, CCRL2, CCSAP, CCSER2, CCT2, CCT3, CCT4, CCT5, CCT6A, CCT6A2P, CCT6A3P, CCT6B, CCT7, CCT8, CCT8L2, CCZ1, CCZ1B,
CD151, CD164, CD164L2, CD200R1, CD200R1L, CD274, CD2AP, CD2BP2, CD320, CD33, CD37, CD40, CD46, CD47, CD52, CD55, CD58, CD59, CD63, CD69, CD70, CD79A, CD80, CD81, CD82,
CD84, CD99L2, CD99P1, CDADC1, CDAN1, CDC123, CDC14A, CDC14B, CDC20, CDC20B, CDC23, CDC25A, CDC25B, CDC25C, CDC26, CDC27, CDC34, CDC37, CDC37L1, CDC40, CDC42, CDC42BPA, CDC42BPG, CDC42EP1, CDC42EP2,
CDC42EP3, CDC42EP4, CDC42SE1, CDC42SE2, CDC45, CDC50A, CDC5L, CDC6, CDC7, CDC73, CDCA2, CDCA3, CDCA4, CDCA5, CDCA7, CDCA8, CDCP1, CDH15, CDH24, CDHR2, CDIN1, CDIPT, CDK1, CDK10, CDK11A,
CDK11B, CDK12, CDK13, CDK16, CDK17, CDK19, CDK2, CDK20, CDK2AP1, CDK2AP2, CDK4, CDK5, CDK5R1, CDK5R2, CDK5RAP1, CDK5RAP2, CDK5RAP3, CDK6, CDK7, CDK8, CDK9, CDKAL1, CDKL1, CDKL3, CDKL4,
CDKL5, CDKN1A, CDKN1B, CDKN1C, CDKN2AIP, CDKN2C, CDKN2D, CDKN3, CDNF, CDON, CDPF1, CDR2, CDR2L, CDRT15P3, CDS1, CDS2, CDT1, CDV3, CDYL, CEACAM18, CEBPB, CEBPD, CEBPG, CEBPZ, CELA2B,
CELF1, CELF3, CELF6, CELSR2, CELSR3, CEMIP2, CEMP1, CENATAC, CEND1, CENPA, CENPB, CENPC, CENPE, CENPF, CENPH, CENPI, CENPK, CENPL, CENPM, CENPN, CENPO, CENPP, CENPQ, CENPS, CENPS-CORT,
CENPT, CENPU, CENPV, CENPW, CEP104, CEP112, CEP120, CEP126, CEP131, CEP135, CEP152, CEP164, CEP170, CEP19, CEP192, CEP20, CEP250, CEP290, CEP295, CEP350, CEP41, CEP43, CEP44, CEP55, CEP57,
CEP57L1, CEP63, CEP68, CEP70, CEP72, CEP76, CEP78, CEP83, CEP85, CEP85L, CEP89, CEP95, CEP97, CEPT1, CERCAM, CERK, CERS2, CERS4, CERS5, CERS6, CERT1, CES2, CETN2, CETN3, CETN4P,
CFAP119, CFAP144, CFAP184, CFAP20, CFAP210, CFAP221, CFAP263, CFAP298, CFAP299, CFAP36, CFAP410, CFAP418, CFAP43, CFAP45, CFAP57, CFAP58, CFAP61, CFAP68, CFAP69, CFAP90, CFAP91, CFAP92, CFAP95, CFAP97, CFAP97D1,
CFD, CFDP1, CFH, CFL1, CFL1P1, CFLAR, CFLAR-AS1, CGB2, CGB7, CGGBP1, CGN, CGRRF1, CHAC1, CHAC2, CHAF1A, CHAF1B, CHCHD1, CHCHD10, CHCHD2, CHCHD3, CHCHD4, CHCHD5, CHCHD6, CHCHD7, CHD1,
CHD1L, CHD2, CHD3, CHD4, CHD5, CHD6, CHD7, CHD8, CHD9, CHEK1, CHEK2, CHERP, CHIC2, CHKA, CHLSN, CHM, CHMP1A, CHMP1B, CHMP2B, CHMP3, CHMP4A, CHMP4B, CHMP4C, CHMP5, CHMP6,
CHMP7, CHORDC1, CHP1, CHPF, CHPF2, CHPT1, CHRAC1, CHRM1, CHRNA5, CHRNB1, CHRNB4, CHRNE, CHST10, CHST11, CHST12, CHST14, CHST2, CHST9, CHSY1, CHTF18, CHTF8, CHTOP, CHUK, CHURC1, CHURC1-FNTB,
CIAO1, CIAO2A, CIAO2B, CIAO3, CIAPIN1, CIB1, CIB2, CIC, CIDECP1, CIITA, CILK1, CILP2, CIMAP1B, CIMIP5, CIMIP6, CINP, CIP2A, CIPC, CIRBP, CIRBP-AS1, CIRSR, CISD1, CISD2, CISD3, CISH,
CIT, CITED1, CITED2, CITED4, CIZ1, CKAP2, CKAP2L, CKAP5, CKB, CKLF, CKLF-CMTM1, CKS1B, CKS2, CLASP1, CLASP2, CLASRP, CLBA1, CLCA2, CLCC1, CLCF1, CLCN1, CLCN2, CLCN3, CLCN5, CLCN6,
CLCN7, CLDN10, CLDN12, CLDN20, CLDN23, CLDN7, CLDND1, CLDND2, CLEC11A, CLEC16A, CLEC2B, CLECL1, CLGN, CLHC1, CLIC2, CLIC3, CLIC4, CLINT1, CLIP2, CLIP3, CLK1, CLK2, CLK4, CLN3, CLN5,
CLN6, CLN8, CLNS1A, CLOCK, CLP1, CLPB, CLPP, CLPTM1, CLPTM1L, CLPX, CLSPN, CLSTN1, CLSTN3, CLTA, CLTB, CLTC, CLTCL1, CLUH, CLUHP3, CLUL1, CLYBL, CMAHP, CMAS, CMBL, CMC1,
CMC2, CMC4, CMIP, CMKLR1, CMPK1, CMPK2, CMSS1, CMTM3, CMTM4, CMTM6, CMTR1, CMTR2, CNBP, CNDP2, CNEP1R1, CNIH2, CNIH4, CNKSR3, CNN1, CNN2, CNNM2, CNNM3, CNNM4, CNOT1, CNOT10,
CNOT11, CNOT12, CNOT2, CNOT3, CNOT4, CNOT6, CNOT6L, CNOT7, CNOT8, CNOT9, CNP, CNPPD1, CNPY2, CNPY3, CNPY4, CNRIP1, CNST, CNTROB, COA1, COA4, COA5, COA6, COA7, COA8, COASY,
COCH, COG1, COG2, COG3, COG4, COG5, COG6, COG7, COG8, COIL, COL10A1, COL14A1, COL16A1, COL18A1, COL1A1, COL4A5, COL4A6, COL6A1, COL6A4P1, COL6A5, COLEC11, COLGALT1, COLGALT2, COMMD1, COMMD10,
COMMD2, COMMD3, COMMD3-BMI1, COMMD4, COMMD6, COMMD8, COMMD9, COMT, COMTD1, COP1, COPA, COPB1, COPB2, COPE, COPG1, COPG2, COPRS, COPS2, COPS3, COPS4, COPS5, COPS6, COPS7A, COPS7B, COPS8,
COPS9, COPZ1, COPZ2, COQ10A, COQ10B, COQ2, COQ3, COQ4, COQ5, COQ6, COQ7, COQ8A, COQ8B, COQ9, CORO1A, CORO1B, CORO1C, CORO2A, CORO6, CORO7, CORO7-PAM16, COTL1, COX10, COX11, COX14,
COX15, COX16, COX17, COX18, COX19, COX20, COX4I1, COX5A, COX5B, COX6A1, COX6B1, COX6B2, COX6C, COX7A2, COX7A2L, COX7B, COX7C, COX8A, COXFA4, CPAP, CPD, CPEB1, CPEB2, CPEB3, CPEB4,
CPLANE2, CPLX1, CPNE1, CPNE3, CPNE4, CPNE7, CPNE8, CPNE9, CPOX, CPPED1, CPQ, CPS1, CPSF1, CPSF2, CPSF3, CPSF4, CPSF6, CPSF7, CPT1A, CPT2, CPTP, CPVL, CPXCR1, CPXM1, CPZ,
CR1L, CR2, CRADD, CRAT, CRBN, CRCP, CREB1, CREB3, CREB3L1, CREB3L2, CREB3L3, CREB3L4, CREBBP, CREBL2, CREBRF, CREBZF, CREG1, CRELD1, CRELD2, CREM, CRIPT, CRISP3, CRISPLD2, CRK, CRKL,
CRLF3, CRLS1, CRNDE, CROCCP2, CROT, CRPPA, CRTAP, CRTC1, CRTC2, CRTC3, CRY1, CRY2, CRYBB2P1, CRYBG1, CRYL1, CRYM, CRYZ, CRYZL1, CS, CSAD, CSAG1, CSDE1, CSE1L, CSF1, CSF3R,
CSGALNACT2, CSK, CSKMT, CSN2, CSNK1A1, CSNK1D, CSNK1E, CSNK1G1, CSNK1G2, CSNK1G3, CSNK2A1, CSNK2A2, CSPG5, CSPP1, CSRNP1, CSRNP2, CSRP2, CST3, CSTB, CSTF1, CSTF2, CSTF2T, CSTF3, CSTPP1, CT45A6,
CT55, CT62, CTBP1, CTBP1-DT, CTBP2, CTBS, CTC1, CTCF, CTCFL, CTDNEP1, CTDP1, CTDSP1, CTDSP2, CTDSPL, CTDSPL2, CTF1, CTH, CTIF, CTNNA1, CTNNA3, CTNNAL1, CTNNB1, CTNNBIP1, CTNNBL1, CTNND1,
CTNS, CTPS1, CTPS2, CTR9, CTRB1, CTSA, CTSB, CTSC, CTSD, CTSH, CTSL, CTSO, CTSS, CTSV, CTSZ, CTTN, CTTNBP2NL, CTU1, CTU2, CTXN1, CUEDC2, CUL1, CUL2, CUL3, CUL4A,
CUL5, CUL7, CUL9, CUTA, CUTC, CUX1, CWC15, CWC22, CWC25, CWC27, CWF19L1, CWF19L2, CXCL1, CXCL10, CXCL11, CXCL2, CXCL3, CXorf38, CXorf58, CXorf65, CXXC1, CXXC1P1, CXXC5, CYB561, CYB561A3,
CYB561D1, CYB561D2, CYB5A, CYB5B, CYB5D1, CYB5D2, CYB5R1, CYB5R2, CYB5R3, CYB5R4, CYB5R5, CYBA, CYBB, CYBC1, CYBRD1, CYC1, CYCS, CYCSP52, CYFIP1, CYLD, CYP1B1-AS1, CYP20A1, CYP26A1, CYP2R1, CYP2S1,
CYP39A1, CYP3A43, CYP3A5, CYP46A1, CYP4V2, CYP51A1, CYREN, CYRIB, CYSRT1, CYSTM1, CYTH1, CYTH2, CYTH3, CYTOR, CZIB, D2HGDH, DAAM1, DAB2, DACT3, DAD1, DAG1, DAGLA, DAGLB, DALRD3, DANCR,
DAP, DAP3, DAPK2, DAPK3, DARS1, DARS2, DAZAP1, DAZAP2, DBF4, DBF4B, DBI, DBIL5P, DBN1, DBNDD2, DBNL, DBP, DBR1, DBT, DCAF1, DCAF10, DCAF11, DCAF12, DCAF13, DCAF15, DCAF16,
DCAF17, DCAF4, DCAF4L2, DCAF5, DCAF6, DCAF7, DCAF8, DCAKD, DCBLD1, DCBLD2, DCDC1, DCK, DCLRE1A, DCLRE1B, DCLRE1C, DCP1A, DCP1B, DCP2, DCPH1, DCPS, DCTD, DCTN1, DCTN2, DCTN3, DCTN4,
DCTN5, DCTN6, DCTPP1, DCUN1D1, DCUN1D2, DCUN1D3, DCUN1D4, DCUN1D5, DCXR, DDA1, DDAH2, DDB1, DDB2, DDHD1, DDHD2, DDI2, DDIAS, DDIT3, DDIT4, DDO, DDOST, DDRGK1, DDX1, DDX10, DDX11,
DDX11L2, DDX12P, DDX17, DDX18, DDX19A, DDX20, DDX21, DDX23, DDX24, DDX25, DDX27, DDX28, DDX31, DDX39A, DDX39B, DDX3X, DDX41, DDX42, DDX46, DDX47, DDX49, DDX5, DDX50, DDX51, DDX52,
DDX53, DDX54, DDX55, DDX56, DDX59, DDX6, DDX60, DDX60L, DEAF1, DECR1, DECR2, DEDD, DEDD2, DEF6, DEFB132, DEFB133, DEGS1, DEK, DELE1, DENND10, DENND10P1, DENND1A, DENND1B, DENND2B, DENND2C,
DENND3, DENND4A, DENND4B, DENND5A, DENND6A, DENND6B, DENR, DEPDC1, DEPDC1B, DEPDC4, DEPDC5, DEPDC7, DEPP1, DEPTOR, DERL1, DERL2, DERL3, DESI1, DESI2, DET1, DEXI, DFFA, DFFB, DGAT1, DGAT2,
DGAT2L6, DGCR11, DGCR2, DGCR6, DGCR6L, DGCR8, DGKA, DGKD, DGKE, DGKH, DGKQ, DGKZ, DGLUCY, DGUOK, DHCR24, DHCR7, DHDDS, DHDH, DHFR, DHFR2, DHH, DHODH, DHPS, DHRS1, DHRS11,
DHRS12, DHRS13, DHRS3, DHRS4, DHRS4-AS1, DHRS7, DHRS7B, DHRSX, DHTKD1, DHX15, DHX29, DHX30, DHX33, DHX34, DHX35, DHX36, DHX37, DHX38, DHX40, DHX57, DHX58, DHX8, DHX9, DIABLO, DIAPH1,
DIAPH3, DICER1, DICER1-AS1, DIDO1, DIMT1, DIP2A, DIP2B, DIPK1A, DIPK1B, DIPK2A, DIS3, DIS3L, DIS3L2, DISP1, DISP3, DIXDC1, DKC1, DKKL1, DLAT, DLC1, DLD, DLEU1, DLEU2, DLG1, DLG2,
DLG4, DLG5, DLGAP5, DLL4, DLST, DLX1, DLX2, DLX4, DMAC1, DMAC2, DMAC2L, DMAP1, DMBX1, DMC1, DMTF1, DMWD, DMXL1, DMXL2, DNA2, DNAAF1, DNAAF11, DNAAF19, DNAAF2, DNAAF3, DNAAF5,
DNAAF6, DNAAF8, DNAAF9, DNAH14, DNAH3, DNAH7, DNAH9, DNAI1, DNAI7, DNAJA1, DNAJA2, DNAJA3, DNAJB1, DNAJB11, DNAJB12, DNAJB14, DNAJB2, DNAJB4, DNAJB5, DNAJB6, DNAJB9, DNAJC1, DNAJC10, DNAJC11, DNAJC12,
DNAJC13, DNAJC14, DNAJC16, DNAJC17, DNAJC18, DNAJC19, DNAJC2, DNAJC21, DNAJC24, DNAJC25, DNAJC25-GNG10, DNAJC27, DNAJC27-AS1, DNAJC28, DNAJC3, DNAJC30, DNAJC4, DNAJC5, DNAJC6, DNAJC7, DNAJC8, DNAJC9, DNAJC9-AS1, DNAL1, DNAL4,
DNALI1, DNASE1L1, DNASE2, DNLZ, DNM1, DNM1L, DNM2, DNMBP, DNMT1, DNMT3B, DNPEP, DNPH1, DNTTIP1, DNTTIP2, DOCK11, DOCK4, DOCK8, DOCK8-AS1, DOCK9, DOHH, DOK1, DOK2, DOK3, DOK4, DOLK,
DOLPP1, DONSON, DOP1A, DORIP1, DOT1L, DPAGT1, DPCD, DPF1, DPF2, DPF3, DPH1, DPH2, DPH3, DPH3P1, DPH5, DPH6, DPH7, DPM1, DPM2, DPM3, DPP3, DPP7, DPP8, DPP9, DPY19L1,
DPY19L2P3, DPY19L3, DPY19L4, DPY30, DPYD, DPYSL5, DR1, DRAM1, DRAM2, DRAP1, DRAXIN, DRC10, DRC2, DRC3, DRC8, DRC9, DRG1, DRG2, DROSHA, DSC2, DSCC1, DSCR4, DSCR8, DSCR9, DSE,
DSEL, DSG2, DSN1, DSTYK, DTD1, DTD2, DTL, DTNB, DTWD1, DTWD2, DTX3L, DTX4, DTYMK, DUS1L, DUS2, DUS3L, DUS4L, DUSP1, DUSP10, DUSP11, DUSP12, DUSP13B, DUSP14, DUSP16, DUSP18,
DUSP19, DUSP21, DUSP22, DUSP23, DUSP28, DUSP3, DUSP5, DUSP7, DUSP8, DUT, DVL1, DVL2, DVL3, DXO, DYM, DYNC1H1, DYNC1I2, DYNC1LI1, DYNC1LI2, DYNC2I2, DYNC2LI1, DYNLL1, DYNLL2, DYNLRB1, DYNLT1,
DYNLT2, DYNLT2B, DYNLT3, DYNLT4, DYRK1A, DYRK1B, DYRK3, DYSF, DZANK1, DZIP1L, DZIP3, E2F1, E2F2, E2F3, E2F4, E2F5, E2F6, E2F7, E2F8, E4F1, EAF1, EAF2, EAPP, EARS2, EBAG9,
EBF1, EBF2, EBLN1, EBNA1BP2, EBP, EBPL, ECD, ECE1, ECE2, ECH1, ECHDC1, ECHDC3, ECI1, ECI2, ECM1, ECM2, ECPAS, ECSIT, EDA, EDARADD, EDC3, EDC4, EDEM1, EDEM2, EDEM3,
EDF1, EDRF1, EEA1, EED, EEF1A1, EEF1AKMT1, EEF1AKMT2, EEF1AKMT3, EEF1B2, EEF1D, EEF1DP3, EEF1E1, EEF1E1-BLOC1S5, EEF1G, EEF2, EEF2K, EEF2KMT, EEFSEC, EEIG1, EEIG2, EEPD1, EFCAB11, EFCAB12, EFCAB13, EFCAB14,
EFCAB6, EFCAB7, EFEMP2, EFHC1, EFHC2, EFHD2, EFL1, EFNA1, EFNA3, EFNA4, EFNB1, EFNB2, EFR3A, EFR3B, EFTUD2, EGF, EGFL7, EGLN2, EGLN3, EGR1, EGR2, EGR3, EHBP1L1, EHD1, EHD2,
EHD4, EHHADH, EHMT1, EI24, EID1, EID2, EID2B, EIF1, EIF1AD, EIF1AX, EIF1B, EIF2A, EIF2AK1, EIF2AK2, EIF2AK3, EIF2AK4, EIF2B1, EIF2B2, EIF2B3, EIF2B4, EIF2B5, EIF2D, EIF2S1, EIF2S2, EIF2S3

Gene list: IRF1
interferon regulatory factor 1. IRF1 encodes interferon regulatory factor 1, a member of the interferon regulatory transcription factor (IRF) family. IRF1 serves as an activator of interferons alpha and beta transcription, and in mouse it has been shown to be required for double-stranded RNA induction of these genes. IRF1 also functions as a transcription activator of genes induced by interferons alpha, beta, and gamma. Further, IRF1 has been shown to play roles in regulating apoptosis and tumor-suppressoion. [provided by RefSeq, Jul 2008] (NCBI Entrez Gene Database, 3659)
Link: http://www.ncbi.nlm.nih.gov/gene/3659
